Organism: Homo sapiens
Source: Harmonizome dataset GeneRIF Biological Term Annotations
Set type: biological term
Association: gene-biological term associations from literature-supported statements describing functions of genes
Measurement: association by literature curation

Genes (32):
ABCA1 ACOT8 AKAP12 ATF6 BACE1 CYP4F2 CYP51A1 EPAS1 FGF19 FOXO4 HMGCR HNF1A HNF4A IGFBP3 IL1R1 LDLR LIPG LRP1 MIR185 MIR33A NLRP3 NPC1L1 NR1H4 PPP2CA RNF139
SCAP SREBF1 SREBF2 STARD4 STARD5 TM7SF2 VEGFA

Gene set: srebp2
